rs hearts
Homo sapiens, Enrichr library Enrichr Users Contributed Lists 2020

Set type: gene lists contributed by users
Resource: https://maayanlab.cloud/Enrichr

Genes (61):
CAT REN OAS3 IRF1 UBE2L6 IL1B OASL TJP1 APOE PDGFRA CXCL10 MAPK14 CDH2 ISG15 SOCS3 MUC1 OAS1 PPARA NOS2 LYN CXCL9 IFIH1 IL23A UBE2N STAT3
STAT1 MCL1 PIK3R1 MGP SPTAN1 CFTR IRF7 CBL EGF MAPK13 FGFR1 CXCL11 IFNG DCN LEP OAS2 PPARG NCAM1 CALML3 HSD11B1 IL17A RALA NEDD4L CALML5 ACACB
PRKCB DLG2 GNAZ MYH14 DLG3 ACTA2 HMOX1 CYP2B6 HERC6 UBE2NL RIT1
